Gene list: oral submucous fibrosis
Species: Homo sapiens
Database: Harmonizome dataset GAD Gene-Disease Associations
Set type: disease
Association: gene-disease associations curated from genetic association studies
Measurement: genetic association by data aggregation from genome-wide association and other genetic association studies

Genes (15):
- COL1A1 (collagen type I alpha 1 chain)
- COL1A2 (collagen type I alpha 2 chain)
- CST3 (cystatin C)
- CTLA4 (cytotoxic T-lymphocyte associated protein 4)
- HLA-A (major histocompatibility complex, class I, A)
- HLA-B (major histocompatibility complex, class I, B)
- HLA-C (major histocompatibility complex, class I, C)
- HLA-DQB1 (major histocompatibility complex, class II, DQ beta 1)
- HLA-DRB1 (major histocompatibility complex, class II, DR beta 1)
- LOX (lysyl oxidase)
- LTA (lymphotoxin alpha)
- MICA (MHC class I polypeptide-related sequence A)
- MMP8 (matrix metallopeptidase 8)
- TGFB1 (transforming growth factor beta 1)
- TNF (tumor necrosis factor)
